Organism: Caenorhabditis elegans
Source: Alliance of Genome Resources disease annotations
Evidence codes: IEA electronic annotation

Associated genes (1):
- vab-3 (Paired box protein 6 homolog): implicated via orthology, IEA based on PAX6 (Hsa), Pax6 (Mmu)

Disease: aniridia 1
An aniridia that has material basis in heterozygous mutation in the PAX6 gene on chromosome 11p13. Additional ocular anomalies are also common.
Identifier: DOID:0070532
Synonyms: AN1; cataracts, congenital, with late-onset corneal dystrophy
Parent terms: is a autosomal dominant disease; is a aniridia; is a corneal dystrophy; is a cataract
